Set: inositol metabolic process (GO:0006020)
Species: Danio rerio
Database: FishEnrichr library GO Biological Process 2018
Set type: genes annotated to a Gene Ontology biological process

Genes (11):
ippk, ppip5k2, slc5a3b, itpk1a, ppip5k1b, itpk1b, ppip5k1a, miox, slc5a3a, impa2, impa1
